Organism: Macaca mulatta
Source: Gene Ontology annotations
Aspect: biological process
Evidence codes: IEA electronic annotation

Genes annotated directly (2):
- OTOG (otogelin): involved in, IEA
- OTOGL (otogelin like): involved in, IEA

GO term: L-arabinose metabolic process
The chemical reactions and pathways involving L-arabinose, the D-enantiomer of arabino-pentose. L-arabinose occurs free, e.g. in the heartwood of many conifers, and in the combined state, in both furanose and pyranose forms, as a constituent of various plant hemicelluloses, bacterial polysaccharides etc.
Identifier: GO:0046373
Synonyms: L-arabinose metabolism
Parent terms: is a arabinose metabolic process
